Organism: Macaca mulatta
Source: Gene Ontology annotations
Aspect: biological process
Evidence codes: IBA biological aspect of ancestor; IEA electronic annotation

Genes annotated directly (1):
- CSNK2A2 (casein kinase 2 alpha 2): involved in, IBA; IEA

Further genes annotated to more specific terms (55):
ATM, MAD1L1, CCNB1, CDC16, ZWILCH, LCMT1, KNTC1, NUMA1, LAMTOR1, BUB1B, CDK5RAP2, ANAPC11, ANAPC5, RB1, ANAPC7, MAPK15, BUB1, MOS, TRIP13, A0A5F8A153, CDC20, NCAPG, BUB3, SKA3, PRP4K,
IK, TTK, MAD2L1, MAD2L1BP, ZWINT, NCAPG2, SKA1, A0A1D5QZV0, PLK1, RAD21, XRCC3, CHFR, DYNC1LI1, SMC4, FBXO5, NDC80, SPDL1, HASPIN, CUL3, ZW10, CDC23, NSMCE2, USP44, GEN1, SMC2,
TEX14, TPR, ANAPC15, PRAP1, ZNF207

GO term: regulation of chromosome separation
Any process that modulates the frequency, rate or extent of chromosome separation.
Identifier: GO:1905818
Parent terms: is a regulation of chromosome segregation
Regulates: regulates chromosome separation
Child terms with annotated genes: regulation of mitotic sister chromatid separation (47); regulation of meiotic chromosome separation (5); negative regulation of chromosome separation (25); positive regulation of chromosome separation (20)
